Organism: Homo sapiens
Source: Enrichr library Virus-Host PPI P-HIPSTer 2020
Set type: human proteins that interact, or are predicted to interact, with a virus or viral protein
Resource: http://phipster.org/

Genes (15):
NME7, APP, SUMO2, CTNNB1, TERF2, YWHAE, SUMO1, ELAVL1, NME6, ATM, UBC, NME8, BAG3, CDK2, RAD23B

Gene list: Human mastadenovirus B DNA polymerase (gene: E2B)
